Gene list: 16423987-SuppTable3g
Species: Homo sapiens
Database: Harmonizome dataset GeneSigDB Published Gene Signatures
Study: PMID:16423987
Link: http://genesigdb.org/genesigdb/signaturedetail.jsp?signatureId=16423987-SuppTable3g
Set type: PubMedID
Association: gene-PubMedID associations by PubMedID of publication reporting gene signature
Measurement: association by data aggregation

Genes (42):
- BMI1 (BMI1 proto-oncogene, polycomb ring finger)
- CAMKK2 (calcium/calmodulin dependent protein kinase kinase 2)
- CAPG (capping actin protein, gelsolin like)
- CCND2 (cyclin D2)
- CCND3 (cyclin D3)
- CORO1A (coronin 1A)
- CRIP2 (cysteine rich protein 2)
- EPS15 (epidermal growth factor receptor pathway substrate 15)
- GFI1 (growth factor independent 1 transcriptional repressor)
- HCK (HCK proto-oncogene, Src family tyrosine kinase)
- HHEX (hematopoietically expressed homeobox)
- HMGA1 (high mobility group AT-hook 1)
- HOXA7 (homeobox A7)
- HRAS (HRas proto-oncogene, GTPase)
- HSP90B1 (heat shock protein 90 beta family member 1)
- IFNGR2 (interferon gamma receptor 2)
- IL17RB (interleukin 17 receptor B)
- IL2RG (interleukin 2 receptor subunit gamma)
- IL7 (interleukin 7)
- IRAG2 (inositol 1,4,5-triphosphate receptor associated 2)
- KIT (KIT proto-oncogene, receptor tyrosine kinase)
- MCM5 (minichromosome maintenance complex component 5)
- MECOM (MDS1 and EVI1 complex locus)
- MEF2C (myocyte enhancer factor 2C)
- MEIS1 (Meis homeobox 1)
- MID1 (midline 1)
- NCOR2 (nuclear receptor corepressor 2)
- NF1 (neurofibromin 1)
- NFKB2 (nuclear factor kappa B subunit 2)
- NOTCH1 (notch receptor 1)
- NOTCH2 (notch receptor 2)
- PARVB (parvin beta)
- PIM1 (Pim-1 proto-oncogene, serine/threonine kinase)
- PKIG (cAMP-dependent protein kinase inhibitor gamma)
- POU2F2 (POU class 2 homeobox 2)
- RRAS2 (RAS related 2)
- SNX5 (sorting nexin 5)
- STAT5A (signal transducer and activator of transcription 5A)
- STAT5B (signal transducer and activator of transcription 5B)
- SWAP70 (switching B cell complex subunit SWAP70)
- USP3 (ubiquitin specific peptidase 3)
- ZFP36 (ZFP36 zinc finger CCCH-type)
